# purinergic nucleotide receptor signaling pathway

Organism: Homo sapiens
Source: Gene Ontology annotations
Aspect: biological process
Evidence codes: IEA electronic annotation; IMP mutant phenotype; TAS traceable author statement

The series of molecular signals initiated by an extracellular purine nucleotide binding to its receptor, and ending with the regulation of a downstream cellular process, e.g. transcription.

Genes annotated directly (4):
- ANO6 (anoctamin 6): involved in, IMP PMID:25651887; IEA
- CTSG (cathepsin G): involved in, TAS
- P2RX4 (purinergic receptor P2X 4): involved in, IMP PMID:11606481
- P2RX7 (purinergic receptor P2X 7): involved in, TAS (occurs in microglial cell) PMID:12151016; IMP PMID:25651887

Genes annotated directly: involved in, IEA (5):
P2RX1, P2RX2, P2RX3, P2RX5, P2RX6

Further genes annotated to more specific terms (18):
ADORA1, ADORA2A, ADORA2B, ADORA3, GNAI2, GPR171, GPR34, GPR87, P2RY1, P2RY11, P2RY12, P2RY13, P2RY14, P2RY2, P2RY4, P2RY6, P2RY8, PTAFR

Identifier: GO:0035590
Synonyms: purinergic nucleotide receptor signalling pathway
Parent terms: is a cell surface receptor signaling pathway
Child terms with annotated genes: G protein-coupled purinergic receptor signaling pathway (7); G protein-coupled purinergic nucleotide receptor signaling pathway (14)
